# TRIP4

Organism: Homo sapiens
Source: miEAA, miRTarBase mature

microRNAs (9):
hsa-miR-1537-5p, hsa-miR-3942-5p, hsa-miR-4662a-5p, hsa-miR-4703-5p, hsa-miR-4718, hsa-miR-4728-3p, hsa-miR-4999-5p, hsa-miR-6768-3p, hsa-miR-95-5p
